Organism: Homo sapiens
Source: miEAA, miRPathDB Reactome mature

microRNAs (8):
- hsa-miR-138-5p
- hsa-miR-146a-5p
- hsa-miR-193a-3p
- hsa-miR-193b-3p
- hsa-miR-205-5p
- hsa-miR-22-3p
- hsa-miR-24-3p
- hsa-miR-5693

microRNA set: Transcription of E2F targets under negative control by p107 (RBL1) and p130 (RBL2) in complex with HDAC1
